Autosomal dominant primary hypomagnesemia with hypocalciuria ORPHA:34528
Homo sapiens, Enrichr library Orphanet Augmented 2021

Set type: genes associated with a disease
Resource: http://www.orphadata.org/

Genes (100):
ALDOB, CLDN2, EPS8L3, CCDC198, GGT1, FOXA2, APOH, SLCO2B1, FGG, ENPP7, GJB1, HNF4A, TINAG, NR0B2, SLC7A9, RNF186, OR2I1, SLC3A1, ANKS4B, IL32, HGD, A1CF, UGT2A3, UGT1A9, CREB3L3,
TTR, CLRN3, ALB, MMP7, ITIH2, AFM, FGA, SCTR, NR1I2, TM4SF5, F2, F11, NCAPD2P1, CASR, SLC17A2, ERLN, FABP1, CDH16, HABP2, SERPINA6, SLC22A7, CCL15, SERPINF2, GPX2, MUC13,
SERPINA7, SERPINA4, NAT8, KNG1, GC, AGXT2, SPINK1, TIMD4, PLA1A, G6PC1, PAH, FCAMR, ACSM3, SLC2A2, GCNT3, NPC1L1, SLC17A1, GAL3ST1, UGT2B7, APOC3, GBA3, ACY3, NR1H4, TM4SF4, SGK2,
NEURL3, AMBP, SLC17A3, ABCC6, UNC5CL, SERPINA1, PIGR, HAVCR1, GSTA2, SLC39A5, DDC, VIL1, TMEM82, HNF1A, ANXA13, MIA2, UBD, F5, FXYD2, HNF1B, SLC17A4, FGB, ARSL, PLA2G12B, PRODH2
